bacterial conjunctivitis
Homo sapiens, Rat Genome Database disease ontology annotations

Purulent infections of the conjunctiva by several species of gram-negative, gram-positive, or acid-fast organisms. Some of the more commonly found genera causing conjunctival infections are Haemophilus, Streptococcus, Neisseria, and Chlamydia.

Identifier: DOID:9700
Synonyms: bacterial conjunctivitides; mucopurulent conjunctivitides; Mucopurulent Conjunctivitis; purulent conjunctivitides; purulent conjunctivitis
Parent terms: is a conjunctivitis; is a Bacterial Eye Infections
Child terms with annotated genes: trachoma (6)
Evidence codes: ISO sequence orthology

Genes annotated directly (1):
- MUC1 (mucin 1, cell surface associated): ISO PMID:10359313

Further genes annotated to more specific terms (6):
IL10, CXCL8, COL1A1, HLA-B, IL17A, TNF
